Organism: Caenorhabditis elegans
Source: Gene Ontology annotations
Aspect: molecular function
Evidence codes: IBA biological aspect of ancestor; IEA electronic annotation

Genes annotated directly (1):
- suox-1: enables, IEA; IBA

GO term: sulfite oxidase activity
Catalysis of the reaction: H2O + O2 + sulfite = H2O2 + H+ + sulfate.
Identifier: GO:0008482
Synonyms: sulphite oxidase activity
Parent terms: is a oxidoreductase activity, acting on a sulfur group of donors, oxygen as acceptor
